GOBP_RESPONSE_TO_GLUCAGON
Mus musculus, MSigDB 2026.2.Mm, GO biological process

response to glucagon

Exact source: GO:0033762

Members (21):
Creb1 Cyc1 Prkaca Adcy8 Ccna2 Cry1 Glp2r Hmgcs2 Glp1r Prkar1a Cps1 Cdo1 Gcg mt-Cytb Gcgr Srebf1 Gnas Hmga1 Pck1 Ass1 Got1
